# BRCA1-BARD1 complex

Organism: Sus scrofa
Source: Gene Ontology annotations
Aspect: cellular component
Evidence codes: IBA biological aspect of ancestor; IEA electronic annotation

A heterodimeric complex comprising BRCA1 and BARD1, which possesses ubiquitin ligase activity and is involved in genome maintenance, possibly by functioning in surveillance for DNA damage.

Genes annotated directly (2):
- BARD1 (BRCA1 associated RING domain 1): part of, IBA; IEA
- BRCA1 (BRCA1 DNA repair associated): part of, IBA; IEA

Identifier: GO:0031436
Parent terms: is a nuclear ubiquitin ligase complex
